Gene list: TG(20:3n6/18:3(9Z,12Z,15Z)/22:6(4Z,7Z,10Z,13Z,16Z,19Z))
Species: Homo sapiens
Database: Harmonizome dataset HMDB Metabolites of Enzymes
Link: http://www.hmdb.ca/metabolites/HMDB53939
Set type: metabolite
Association: protein-metabolite associations by manual literature curation
Measurement: association by literature curation

Genes (34):
PNLIPRP2, SLC27A1, LIPA, APOA5, CETP, APOB, LIPC, APOA4, CPT1B, CPT2, LIPG, LPL, LIPF, PLB1, MOGAT3, P4HB, DGAT1, LIPE, APOA1, MOGAT2, APOE, CES1, DGAT2, MOGAT1, PNPLA4,
PNLIP, PNPLA3, APOC3, CPT1A, PNLIPRP1, MGLL, MTTP, CEL, CD36
